SK-MEL-30
Homo sapiens, Harmonizome dataset Klijn et al., Nat. Biotechnol., 2015 Cell Line Gene Expression Profiles

Human melanoma derived from tumor tissue (subcutis metastasis) of a 67-year-old Caucasian man with malignant melanoma in 1975. (BRENDA Tissue and Enzyme Source Ontology, BTO_0002133)

Set type: cell line
Association: gene-cell line associations by differential expression of gene across cell lines
Measurement: gene expression by RNA-seq

High expression (773):
ACSL3, HLA-F-AS1, RETSAT, NEU3, DNAAF1, LOC100130357, ATP1A1-AS1, CA14, ZFP91, SPSB1, FAM53B, SLC16A6, GPR161, DOCK7, DLL3, ATP1A1, ITPKB, ATP6V1B2, CHKA, CTSF, ASAH1, CNTF, CKMT2-AS1, SKIC8, SLC25A34,
TDRD7, TAF1C, MICOS10-NBL1, ATP13A2, TTYH2, C11orf24, PLEKHM2, NBL1, PELI3, PTTG1, IL12RB2, CYP2U1, HEXA-AS1, GNPTAB, MCOLN1, PGM1, SLC24A5, USP53, DSTYK, ACVR1, STX3, IDI1, GPR137B, TBC1D16, MIR3911,
STXBP1, IKZF4, LONRF1, ZNF362, ZFP91-CNTF, SIRPA, HEXA, RETREG2, MELTF-AS1, PMEL, MBP, PPFIA1, PER3, TMEM138, SLC25A16, NCK2, TNKS2-DT, GOLGA7B, MITF, PLXNC1, C1orf216, SCARB1, ZC3H13, MMACHC, MREG,
NR4A3, RAB27A, THEM4, CYB561A3, GSTO1, MICA, ALMS1P1, VAT1, IDI2-AS1, GPR3, ST20, SPCS2, BMPR2, LAMTOR1, ZFYVE16, SORT1, ADCY10P1, RASSF3, DCLRE1C, FLACC1, WDFY1, PLEKHH1, ETV5, BCL2A1, CDK2,
PRKAR1A, GPM6B, MYO5A, GBA1LP, GLMP, CD63, ZFYVE26, FARP2, GYG2, LOC100507564, C21orf91, CYP51A1, SLF2, MC1R, BEST1, RHOQ, RAB5B, SLC1A4, SLC5A4, MELTF, ZCCHC9, TOE1, TNFRSF14, HMGXB3, CLCN7,
AP3D1, R3HCC1L, LOC100510710, CDS2, USP48, SGK1, DDB1, SHTN1, TRAK2, SORBS1, TXLNA, IGSF8, CABLES1, MAP3K11, TSPAN10, MGC16275, PRKD3, MLANA, G3BP1, PNPLA3, RAB38, SDC3, ATOX1, PSEN2, AGPAT1,
ENTPD6, GBA1, SEPTIN4, INPP5F, ST6GALNAC2, CITED1, ISG20, VEGFB, PARD6G, TBC1D7, CLPB, APOLD1, ATP7A, UBE4B, LYSET, SLC19A2, UBAP1L, TBC1D14, DIP2C, IL1RAP, TLNRD1, MIR3605, KLHL41, ANAPC15, SEMA6A,
POMGNT1, ACOT7, SDCBP, RAB7A, MYH10, WDR81, CAPG, SLC23A2, PLEKHO2, ZFYVE27, HACL2, CYP4V2, MOSPD2, LGALS3, DNAJC13, VAMP3, MRPL48, NPPA-AS1, SLC39A6, ZCCHC17, B3GLCT, PRXL2A, NHEJ1, CEMP1, SAMM50,
RNF19B, VEPH1, NPPA, LYST, ANXA5, LOC728715, DHCR7, XRRA1, PATL1, MYO10, HTR2B, FAM86C1P, MXI1, MYEF2, CBR3, C21orf91-OT1, NHSL1, FGD1, LOC100506713, C2CD3, PIK3CB, PHOX2A, SSU72, LRTOMT, TUBB4A,
SLC6A8, RANBP10, RENBP, EGFL8, ARAP1, NSG1, AMMECR1L, BRMS1, MESD, FAM89A, METTL9, GXYLT1, MACIR, PROS1, CDK5R1, SLC25A13, SPCS2P4, IL16, LOC100129931, SDHB, CHD1, CTNNB1, BFAR, NPR1, NHSL1-AS1,
EXOSC10, ASPNAT, CTSA, DVL3, S100A1, SLC43A3, GPAT4, TIMP2, SPEF1, KCNJ13, MAD2L1BP, STX7, AFF4, HEY1, CDC16, MT-TH, IFT81, LOC90784, AEBP1, ATP6V1C1, SLC7A5P1, ELOA-AS1, ABL2, CTTN, FNTB,
DPH3P1, RNF121, ARMC9, HELZ, ATP6V0A1, FMN1, WIPI1, MYO9B, FNIP2, HPDL, PIR, MIR1182, PPME1, FRMD4B, SLC15A4, COA4, OSBPL9, TPCN2, LRGUK, ABCG5, FAM168A, FBH1, APOE, LRRC58, CAPN3,
PAG1, SMIM12, TESK2, RRP36, FASTKD2, C5orf22, FAM222B, MAFF, RER1, EGLN1, KAT2B, FDPS, SLC23A3, TANGO2, RWDD3, ELOA, PIK3R4, PDE4B, PIKFYVE, ZNF697, LNPK, GNB4, UBXN8, MCC, GAS2L3,
ATP1B3, MIR635, PIR-FIGF, HMG20B, CKMT2, TNKS2, RCAN3, TRIB2, AARS2, DDX20, NEU1, OSTM1, QDPR, ETF1, GNRH2, QPCTL, DAB2, ETV3L, MT-TG, HECTD3, RNF169, TTL, TIMM50, SNORD1A, CRTC3,
B3GNT1, FRMD4A, CYP27A1, IFITM10, PPP6R3, WDR55, EFCAB5, AKAP19, GCNT2, SLC31A1, HADHB, NAV2, SLC27A1, MTOR, TRPV2, ATP6V1E1, LAMTOR5, TGFBRAP1, PANK2, CSPG4, FAM167B, IDH3A, FBXW11, LOC100506985, MIMS2,
VPS26C, HSPA6, BIN3, PAAF1, IFT172, MIR1178, LDB3, RRAGD, SLC66A1, RDH12, FER, BTN2A2, GRAMD4, SNHG16, NAB2, RUSC1-AS1, TSNAX, VPS53, GLUD2, ANKRD13D, AP5B1, SMS, RRAGC, SDHAP1, PHACTR1,
MIR630, HPS5, FKBP1A, LOC100507520, INPPL1, DMXL1, FAM13B, STAG3L3, GREB1, ARAP1-AS2, SLC35A4, ADIPOR2, AK2, RGS12, HSPBAP1, CTSK, NADSYN1, NMNAT1, MRPL37, PHC2, NEDD4L, MAP3K3, RAB17, ARV1, DNAJB7,
MNS1, CLSPN, HADHA, ACP5, DYNLT3, XYLB, TMCC2, TMEM97, PLSCR1, NDUFS1, PLTP, HPS4, PKD2L2, TUBB2A, GPD2, GMPR, LINC02878, GPNMB, CHURC1-FNTB, AZIN2, LPIN1, AP1S2, ECM1, UAP1L1, FBXO7,
KMT5B, SMIM13, YTHDF2, CPOX, WHRN, BAIAP2L2, STRADB, RCE1, ALG6, XPNPEP1, EYA3, HS1BP3, PTTG1IP, ZSCAN20, IGHMBP2, SCD, ATP6V1H, RPS6KA5, DTNBP1, CELF6, RBM4B, INPP4B, LOC100507554, HMGCR, CBR3-AS1,
AMDHD2, FGFBP3, EPM2A, IL6R, SF3A1, MRPL35, SEMA4C, ST20-AS1, CLCN6, TFAP2A, LRP8, SLC25A44, TKTL1, PDE6G, PPT2-EGFL8, CCDC43, GANAB, RAB3IL1, LSS, BAHCC1, GPR62, ANKRD9, SMG1P2, STAM, LONP2,
SYNJ1, IGSF3, KCNAB2, FOXP3, RNF145, INCENP, MFSD12, KIF3C, MIMS1, NIN, RNU2-1, RNU2-2, SEPSECS-DT, PMP22, PARP6, TEKTIP1, SLC49A4, TTC7B, ARHGAP31, BACE2, OPHN1, TCFL5, ILKAP, LRRIQ3, HINT3,
MAP3K6, POLD3, WBP11P1, RGS20, ADAM10, FABP3, MFN2, PARVB, WDR26, FCMR, CD58, AVPI1, CTSW, GPR180, ANKRD36BP1, PTPN9, RNF14, PKD1L1, BCAN, USP54, ANKHD1, RNF8, PDE8A, MICAL1, GJA9,
PCYT2, PGAP6, LHFPL2, ZNF704, MGAT5, TNFSF12, ANKRD44, MRPL44, KIF16B, CTSB, PIP4K2A, TMEM229B, HSDL1, SLC35B4, GPR19, KAZN, UROD, NCKAP5L, PRKCE, MT-TK, RAB6A, CCSER2, BAMBI, M6PR, PEX10,
ZSWIM8-AS1, BHLHE41, RNF144A, HPS1, NR4A1, EIF4EBP2, SMIM29, PRR7-AS1, SHC4, SMCR8, CFAP61, MT-TW, GNPDA1, AIP, TNFRSF19, ZSWIM8, STK10, MDH1, BBS5, UTP20, PIP4P2, CHST6, H2AZ1, ZNF106, PPIP5K2,
EFR3B, GIT1, FAM76A, IPO13, REV3L, ACSS2, PDCD7, RNASEK, SSH1, KCNK7, MEIG1, SRBD1, TACR2, MT-TT, ATP6V1G1, POLR3G, MT-TS2, RP9P, GNG12, SECISBP2L, NDUFAF6, CCDC171, ITGA7, SMPD1, PLEKHA5,
MIR4742, NNT, NHLRC3, MCUR1, MX1, ATP8B5P, MAP3K1, ANKHD1-EIF4EBP3, PEAK1, DPH3, ST3GAL5, CYTH3, TAB3, MIR4435-2HG, ICMT, HERC5, RPS17, GSTP1, MT-TL2, ADGRG1, IL17D, ANKS1A, SERPINE2, ATG9A, SYCP3,
RAD9A, DDI2, PPT2, ULK3, ETV4, ARSB, C5orf24, TMEM51, MEX3C, MMP14, ZCCHC14, CAP1, TMX2, ACVR1C, MT-TA, CERT1, UQCRHL, LRP2BP, YIPF1, WDPCP, IDH1, CD83, NUDT4B, PLA2G15, ETV3,
MYO1D, UBL3, MT-TP, TSPAN14, CPEB2, OSGEPL1, PWP1, SHFL, CORO1B, MTHFR, COMMD4, AFAP1L1, CPT2, NPB, C22orf15, NPIPB3, ZBTB9, AFG1L, EIF3I, GGT7, RAI1, ARHGAP21, CIT, LINS1, RFTN2,
DHRS11, RNF125, LOC100287896, KIAA0930, HSPA4, PPP2R5D, KIAA0319L, ABCD1, FOXRED2, RTN4R, IDI2, SLC22A1, HES6, CREBL2, KCTD20, ACYP1, CACUL1, PKLR, GOLGA4, MRPS11, UGCG, MPZ, GEMIN8P4, CCS, MINAR1,
SWT1, RNF130, CRTAP, PARVA, CCDC154, LRRC8C, CERK, STKLD1, DPP3, LIPA, NDUFA2, FADD, HDAC4, MAP1LC3B2, BBS1, LOC283588, MICAL3, KLHL21, NES, CUTA, SLFN5, CD276, MIR570, CROCC, PPARD,
PLEKHB2, TAMALIN, SOX13, ZMYND12, VDAC1, KIN, PLEKHA4, MEA1, BOLA2B, RGS10, CCDC112, MED15, SFXN3, ABCC11, AGO4, FDFT1, TTLL4, TOR1AIP1, ZNF703, FEM1B, FLVCR1, AQP6, NUMA1

Low expression (542):
MAP3K4, RFESD, DLG2, RAD50, SUGT1P3, C16orf86, SRPRB, BCO2, AQR, PBDC1, OTULINL, PRDX1, LOC100507419, PRH1, LOC729737, LMTK3, PODXL, TTN-AS1, MRPL42P5, AIFM3, TET2, PRO0611, SELENOM, RAPSN, LOC100506114,
PROB1, RND1, DEDD2, NUDT16L1, ZNF48, TSPAN12, UBAP1, PRSS36, PAGR1, PLIN5, TESMIN, LY6G5C, RHOU, LOC401127, AQP1, WTAP, SUSD1, DMC1, IL15RA, G2E3, H2AX, CEL, CLCN4, RNF26, GSE1,
ESAM, FPGS, NRXN2, FGF7P3, ZNF296, CCDC90B, CREBZF, BCL6B, APH1B, MAN1A1, CFD, MAP3K21, COL4A4, TTC9, PPP2R1B, HECW2, CAMK1D, ANKEF1, CCZ1, MLH3, TNFRSF10A, TAS2R5, HAP1, KNSTRN, BCAS4,
MICAL2, PEX11G, PRMT1, PDLIM1, FOXP1, ETV7, ZNF770, GOLM2, SIDT2, EMC4, VN1R1, RNY5, HIKESHI, SLC25A41, ZFYVE19, S100A5, BDNF, DENND11, POLD2, MFNG, SRP14, ZNF467, SLC44A2, GET4, OSCAR,
RASD2, ANKRD42, P4HTM, PHKA1, CHRM4, LINC00921, STK26, EFNB2, CLNS1A, TRA2A, RUVBL2, CDK10, MCM2, TTI1, GAS6, CRCP, CENATAC, PRKAR2A-AS1, ALOXE3, COA1, BMAL2, SH2D4A, HSP90AA4P, MMP11, GATA3,
AXDND1, ZNF180, DARS1, C9orf163, EIF4E3, A4GALT, LDLR, CLSTN3, NECTIN4, OPLAH, ZNF391, RHBDL3, STYK1, SMC5, PPP1R13L, DNAH5, SNX17, ZNF280D, LOC100132287, STXBP2, DOLPP1, EZR, CARS1, ANKRD53, RSF1,
SPATA24, ARL4A, OVOL3, MRPL18, LOC100128164, KLLN, LRRC37A6P, RPL13AP20, GLCCI1, RPH3AL, TRIT1, SLC12A6, HPD, CORIN, MAGI1, PHF11, PHKB, FHAD1, KCTD11, PSMB1, ACE, LRRC73, MMP25, DDX6, CTDSPL2,
RNASET2, CBX5, SPOP, PSENEN, SP6, ACTB, RSPRY1, OSBP2, RBM42, TNFRSF25, POTEKP, LRRC8E, LOC390937, SIPA1L1, AFG2B, PLCH1, ACAD8, KCNN1, MIR7-1, ATP2A3, LPCAT4, JCAD, DMAC2, ECHDC2, EHMT1,
U2AF1L4, HRH1, DAGLB, TLE4, MFAP1, ZNF160, PCIF1, JUN, RYR1, SLC39A11, YWHAEP1, TP53I11, FER1L5, SSC4D, ZSCAN29, SPG11, FAN1, ZSCAN32, PNP, PTPA, ACBD6, ATF4, ACHE, CHST15, ALKBH8,
PRR4, LIN7C, GARS1, VPS39, AIG1, BAX, PHACTR2, ADORA2A-AS1, TUBGCP4, SERF2-C15ORF63, UBE2E2, MARK3, COX19, ZNF444, KIAA0825, CCDC13, PIPOX, PAOX, GALNT6, TSC22D1, TP53BP1, GPR135, PPP4C, ACAA2, CRYBG2,
SLC6A9, ZNF146, STBD1, PTOV1, TPBG, SERF2, TUBA4A, RAD51-AS1, H2AJ, PTPN3, STRN4, PRKD2, ARCN1, SLC16A14, ZNF833P, HACE1, KEAP1, PSMA2, GKAP1, NPC1L1, H2BC7, PFKFB1, HINFP, POTEJ, UNKL,
RBP5, FAM47E-STBD1, ZBTB44, CYP1B1, DPYD, CUL5, LOC100294341, NKAPP1, PTPN4, RPS6KB1, CNOT3, KIF28P, SCARNA9, ANK3, DYRK1B, JMJD7, SLC2A4RG, GUCA1B, BCL3, ABAT, IRF3, ARRDC3, KMT5C, SLC9A7, THAP12,
FAM120AOS, INTS4, CSRNP1, PMM2, RASA4, SGMS1, ZNF563, PHPT1, EGFR, MUC3B, CDK9, JUP, ZNF784, SNORD97, EPB41L4B, STX4, ASS1, ZFHX2, C1D, SCARNA22, BDNF-AS, MARS1, MYO1G, CITED2, NFE2L3,
RASSF7, PNKP, SLC25A10, RPA3, DRD4, TGFA, MST1R, PPIE, SORL1, TAB2, TMEM42, ARHGAP23, TMEM203, RPSAP9, NUDCD3, KIAA1217, B4GALNT1, SIPA1L3, ZNF442, RAB3IP, WFDC21P, IKZF2, MYL9, TNFRSF10A-DT, SEL1L3,
SPATA32, WEE2-AS1, DENND3, FTL, MIA2, SMU1, PAK6, VPS9D1-AS1, PROSER3, ARL17A, BUD13, ATF3, SLC6A6, CAMSAP3, PBX1, PPP5C, SHKBP1, MED25, PIN4P1, PRSS54, RPS3, TOR1B, KLRA1P, GCNT1, VIPR1,
CAMK2G, NHS, CRACR2B, ZCRB1, PPIL4, LRRC34, MEST, ELP4, KBTBD3, MYBPC2, SLC4A8, RPUSD2, MRPL32, RNF216, ZNF629, CEBPG, BRAT1, PPP1R36, NDUFC2, PTK6, PAWR, TTN, YDJC, PRKCA, MEI1,
SACK1G, H1-2, FAM171A1, FTH1P3, MIR1282, CYP2S1, APLP2, MORN3, ZSCAN30, RSPH3, RTF1, ZMIZ2, TRERF1, GNA15, MGAT3, ST6GALNAC4, DSG2, CDAN1, TSPAN5, AQP11, LOC644762, FLNB, FBXO27, CDK13, SH2D3A,
NEURL4, SLCO3A1, IGSF9, GRAMD1B, AOX2P, FBL, TNFRSF10D, PLEKHG5, PLXDC1, PDE6B, ENDOG, TMEM184A, MCF2L, ZNF239, PKP2, RCN3, ARAF, MAFK, UBE2R2, COPS6, RABAC1, INO80, METTL22, RRAS, CNN2,
GOPC, EIF2AK1, ZNF35, PROM2, EED, NDUFC2-KCTD14, EPHB2, NFKBIB, SNORA50A, GALNT18, ALS2CL, CTSZ, RNF10, TJP2, ARL13A, LOC100652768, SNORA18, USP42, CHAC1, SRP19, DCAF10, ANO9, WDR6, SELENOT, ATP5MG,
ABCC6, APBB2, MYO5B, NNAT, HMGA1P4, VAPA, TRIM28, HOOK2, PAX6, FBXO21, BIRC3, DGKE, NFRKB, FUT2BP, ACADVL, IL15, TMEM126B, VCAN, POLR2I, DNAJC17, DSE, ABCA3, APLN, ODC1, TATDN2,
BTBD10, CD24, OIP5, MRPS24, UPK2, MIR564, NME3, FBRS, MAP4K5, ARHGAP11A, SLC1A5, TRAPPC4, FLNB-AS1, HCG27, ARGLU1, DGAT2, SLC16A3, PCSK7, LATS1, GPRASP3, LOC100288846, PKP3, AKR1C3, FAM227A, TMSB4X,
INTS6L, PLCXD2, ERV3-1, GPT2, TRIM59, AMIGO2, KMT2A, SYNGR2, PSMA6, ARFRP1, MTHFD2, ADCY10, SLC38A1, NELFB, CACNA1C, ALDH2, H2AC15
